fructose catabolic process
Gallus gallus, Gene Ontology annotations

The chemical reactions and pathways resulting in the breakdown of fructose, the ketohexose arabino-2-hexulose.

Identifier: GO:0006001
Synonyms: fructose breakdown; fructose catabolism; fructose degradation
Parent terms: is a fructose metabolic process; is a hexose catabolic process
Aspect: biological process
Evidence codes: IEA electronic annotation

Genes annotated directly (1):
- ALDOB (aldolase, fructose-bisphosphate B): involved in, IEA
